Inflammatory bowel disease
Homo sapiens, miEAA, KEGG mature

microRNAs (663):
hsa-miR-6857-5p hsa-miR-4705 hsa-miR-132-3p hsa-let-7g-5p hsa-miR-378d hsa-miR-154-3p hsa-miR-526b-5p hsa-miR-3178 hsa-miR-510-3p hsa-miR-191-5p hsa-miR-513b-3p hsa-miR-30a-5p hsa-miR-4480 hsa-miR-4756-5p hsa-miR-6511a-5p hsa-miR-451b hsa-miR-92a-1-5p hsa-miR-3913-5p hsa-miR-2113 hsa-miR-652-3p hsa-miR-4472 hsa-miR-7109-3p hsa-miR-567 hsa-miR-1246 hsa-miR-3609
hsa-miR-5685 hsa-miR-103a-3p hsa-miR-6792-3p hsa-miR-1185-2-3p hsa-miR-4777-3p hsa-miR-4689 hsa-miR-451a hsa-miR-1277-3p hsa-miR-6891-3p hsa-miR-615-3p hsa-miR-16-5p hsa-miR-4772-3p hsa-miR-301a-5p hsa-miR-4270 hsa-miR-631 hsa-miR-6785-5p hsa-miR-4755-5p hsa-miR-1224-5p hsa-miR-4786-3p hsa-miR-4694-3p hsa-miR-4690-3p hsa-miR-1183 hsa-miR-573 hsa-miR-939-5p hsa-miR-4693-5p
hsa-miR-98-3p hsa-miR-7151-3p hsa-miR-3919 hsa-miR-499b-3p hsa-miR-107 hsa-miR-526b-3p hsa-miR-148b-3p hsa-miR-381-3p hsa-miR-1288-5p hsa-let-7i-5p hsa-miR-20a-5p hsa-miR-3658 hsa-miR-574-5p hsa-miR-7160-5p hsa-miR-181d-5p hsa-miR-6868-3p hsa-miR-5572 hsa-miR-708-5p hsa-miR-520a-5p hsa-miR-670-3p hsa-miR-301b-5p hsa-miR-6790-3p hsa-miR-618 hsa-miR-3613-3p hsa-miR-6796-5p
hsa-miR-589-5p hsa-miR-127-5p hsa-miR-6761-5p hsa-let-7b-3p hsa-miR-1185-1-3p hsa-miR-424-5p hsa-miR-7844-5p hsa-miR-3180-5p hsa-miR-5089-3p hsa-miR-1260b hsa-miR-105-5p hsa-miR-3978 hsa-miR-200c-3p hsa-miR-619-3p hsa-miR-3151-5p hsa-miR-378c hsa-miR-632 hsa-miR-125b-5p hsa-miR-181a-5p hsa-miR-6893-3p hsa-miR-3184-5p hsa-miR-5692a hsa-miR-92a-3p hsa-miR-342-3p hsa-miR-4691-5p
hsa-miR-604 hsa-miR-5703 hsa-miR-6501-5p hsa-miR-548c-3p hsa-miR-3148 hsa-miR-200b-5p hsa-miR-519e-3p hsa-miR-4780 hsa-miR-192-3p hsa-miR-6872-3p hsa-miR-922 hsa-miR-146a-3p hsa-miR-210-3p hsa-miR-103b hsa-miR-4768-5p hsa-miR-3160-3p hsa-miR-320b hsa-miR-499a-3p hsa-miR-4653-5p hsa-miR-18b-5p hsa-miR-508-3p hsa-miR-5011-5p hsa-miR-23a-5p hsa-miR-197-3p hsa-miR-297
hsa-miR-624-3p hsa-miR-3191-5p hsa-miR-548aj-5p hsa-miR-136-5p hsa-miR-6845-3p hsa-miR-623 hsa-miR-128-1-5p hsa-miR-4639-5p hsa-miR-378a-3p hsa-miR-8063 hsa-miR-2115-3p hsa-miR-4534 hsa-miR-6754-5p hsa-miR-5702 hsa-miR-1343-5p hsa-miR-3154 hsa-miR-27b-3p hsa-miR-145-5p hsa-miR-3650 hsa-let-7f-2-3p hsa-miR-548n hsa-miR-378i hsa-miR-1261 hsa-miR-3162-3p hsa-miR-8086
hsa-miR-485-3p hsa-miR-3614-3p hsa-miR-8064 hsa-miR-148a-3p hsa-miR-218-5p hsa-miR-495-5p hsa-miR-544a hsa-miR-542-3p hsa-miR-4659a-3p hsa-miR-181b-2-3p hsa-miR-3133 hsa-miR-3666 hsa-miR-4290 hsa-miR-152-3p hsa-miR-3667-3p hsa-miR-4725-3p hsa-miR-26a-5p hsa-miR-6747-5p hsa-let-7e-5p hsa-miR-452-5p hsa-miR-1179 hsa-miR-5194 hsa-miR-365a-3p hsa-miR-135a-5p hsa-miR-371a-5p
hsa-miR-143-3p hsa-miR-548g-5p hsa-miR-153-5p hsa-miR-145-3p hsa-miR-4251 hsa-miR-6780b-5p hsa-miR-539-3p hsa-miR-4651 hsa-miR-1468-3p hsa-miR-491-5p hsa-miR-3911 hsa-miR-6810-5p hsa-miR-3125 hsa-miR-7151-5p hsa-miR-374a-5p hsa-miR-3124-3p hsa-miR-15b-5p hsa-miR-6783-5p hsa-miR-6763-5p hsa-miR-1234-3p hsa-miR-378h hsa-miR-4742-3p hsa-miR-6854-5p hsa-miR-3199 hsa-let-7d-5p
hsa-miR-125a-3p hsa-miR-6787-3p hsa-miR-141-3p hsa-miR-188-3p hsa-miR-205-5p hsa-miR-6726-5p hsa-miR-4301 hsa-miR-346 hsa-miR-211-5p hsa-miR-515-3p hsa-miR-8058 hsa-miR-7110-3p hsa-miR-6124 hsa-miR-7843-3p hsa-miR-122-5p hsa-miR-30d-5p hsa-miR-20b-5p hsa-miR-93-5p hsa-miR-656-3p hsa-miR-3691-3p hsa-miR-887-5p hsa-miR-4263 hsa-miR-9-5p hsa-miR-625-5p hsa-miR-4516
hsa-miR-4725-5p hsa-miR-6875-3p hsa-miR-30b-3p hsa-miR-4434 hsa-miR-937-5p hsa-miR-621 hsa-miR-548t-5p hsa-miR-130a-3p hsa-miR-744-5p hsa-miR-205-3p hsa-miR-19a-3p hsa-miR-6072 hsa-miR-138-5p hsa-miR-6762-3p hsa-miR-3662 hsa-miR-101-5p hsa-miR-3681-3p hsa-miR-3661 hsa-miR-466 hsa-miR-187-5p hsa-miR-302c-5p hsa-miR-223-3p hsa-miR-26b-5p hsa-miR-5584-3p hsa-miR-4728-5p
hsa-miR-6876-3p hsa-let-7f-5p hsa-miR-5681a hsa-miR-5010-3p hsa-miR-340-5p hsa-miR-663a hsa-miR-1304-5p hsa-miR-146a-5p hsa-miR-7152-5p hsa-miR-483-3p hsa-miR-10b-3p hsa-let-7a-5p hsa-miR-6514-5p hsa-miR-769-5p hsa-miR-9-3p hsa-miR-130b-3p hsa-miR-876-5p hsa-miR-374b-5p hsa-miR-758-3p hsa-miR-106a-5p hsa-miR-4684-5p hsa-miR-1-3p hsa-miR-1303 hsa-miR-24-3p hsa-miR-301a-3p
hsa-miR-4804-3p hsa-miR-1910-3p hsa-miR-675-5p hsa-miR-378e hsa-miR-374c-5p hsa-miR-500a-5p hsa-miR-4447 hsa-miR-8052 hsa-miR-504-5p hsa-miR-3143 hsa-miR-1914-3p hsa-miR-5000-3p hsa-miR-378f hsa-miR-484 hsa-miR-4640-3p hsa-miR-6512-3p hsa-miR-200b-3p hsa-miR-32-3p hsa-miR-599 hsa-miR-148a-5p hsa-miR-4735-3p hsa-miR-520c-3p hsa-miR-4659b-3p hsa-miR-6732-5p hsa-miR-6883-5p
hsa-miR-5581-3p hsa-miR-655-3p hsa-miR-301b-3p hsa-miR-7515 hsa-miR-548f-5p hsa-miR-1267 hsa-miR-6849-3p hsa-miR-642a-5p hsa-miR-371b-3p hsa-miR-6742-5p hsa-miR-29b-3p hsa-miR-2110 hsa-miR-5009-5p hsa-miR-525-5p hsa-miR-18a-5p hsa-miR-4666a-3p hsa-miR-216a-3p hsa-miR-519d-5p hsa-miR-124-3p hsa-miR-4781-3p hsa-miR-616-3p hsa-miR-647 hsa-miR-6878-5p hsa-miR-1181 hsa-miR-4288
hsa-miR-6513-5p hsa-miR-320c hsa-miR-4724-5p hsa-miR-487a-3p hsa-miR-7158-5p hsa-miR-4328 hsa-miR-10b-5p hsa-miR-135b-3p hsa-miR-4786-5p hsa-miR-3175 hsa-miR-4738-3p hsa-miR-593-3p hsa-miR-5580-3p hsa-miR-3921 hsa-miR-2276-5p hsa-miR-23b-5p hsa-miR-1283 hsa-miR-4536-5p hsa-miR-6807-5p hsa-miR-6760-5p hsa-miR-519d-3p hsa-miR-664b-3p hsa-miR-3942-3p hsa-miR-4271 hsa-miR-1228-3p
hsa-miR-590-5p hsa-miR-15a-5p hsa-miR-4720-3p hsa-miR-324-3p hsa-miR-1237-3p hsa-miR-195-5p hsa-miR-6737-5p hsa-miR-378a-5p hsa-miR-4685-5p hsa-miR-2681-5p hsa-miR-920 hsa-miR-5591-5p hsa-miR-187-3p hsa-miR-501-3p hsa-miR-335-3p hsa-miR-204-5p hsa-miR-3646 hsa-miR-877-5p hsa-miR-144-3p hsa-miR-3122 hsa-miR-3156-3p hsa-miR-155-5p hsa-miR-1250-3p hsa-miR-6833-3p hsa-miR-454-5p
hsa-miR-29a-3p hsa-miR-4778-3p hsa-miR-548az-5p hsa-let-7f-1-3p hsa-miR-506-5p hsa-miR-4643 hsa-miR-6740-3p hsa-miR-101-3p hsa-miR-149-5p hsa-miR-6837-5p hsa-miR-6720-5p hsa-miR-130b-5p hsa-miR-3622a-3p hsa-miR-6846-3p hsa-miR-449c-3p hsa-miR-873-5p hsa-miR-300 hsa-miR-331-3p hsa-miR-654-3p hsa-miR-373-3p hsa-miR-33b-3p hsa-miR-3915 hsa-miR-409-3p hsa-miR-1321 hsa-miR-188-5p
hsa-miR-4757-5p hsa-miR-8084 hsa-miR-501-5p hsa-miR-2277-3p hsa-miR-19b-3p hsa-miR-603 hsa-miR-1178-3p hsa-miR-6077 hsa-miR-3621 hsa-miR-3171 hsa-miR-3916 hsa-miR-502-5p hsa-miR-361-5p hsa-miR-4279 hsa-miR-374a-3p hsa-miR-4641 hsa-miR-766-5p hsa-miR-181c-5p hsa-miR-944 hsa-miR-4438 hsa-miR-4329 hsa-miR-6809-3p hsa-miR-6892-3p hsa-miR-4275 hsa-miR-98-5p
hsa-miR-500b-3p hsa-miR-5680 hsa-miR-450a-1-3p hsa-miR-194-5p hsa-miR-1248 hsa-miR-146b-5p hsa-miR-199a-5p hsa-miR-548ah-5p hsa-miR-5006-3p hsa-miR-365b-5p hsa-miR-6825-5p hsa-miR-2054 hsa-miR-3167 hsa-miR-4664-5p hsa-miR-324-5p hsa-miR-149-3p hsa-miR-96-5p hsa-miR-372-5p hsa-miR-7113-5p hsa-miR-1236-3p hsa-miR-154-5p hsa-miR-4802-5p hsa-miR-329-3p hsa-miR-34a-5p hsa-miR-877-3p
hsa-miR-6821-3p hsa-miR-4671-5p hsa-miR-511-3p hsa-miR-4795-5p hsa-miR-142-5p hsa-miR-642b-5p hsa-miR-378b hsa-miR-574-3p hsa-miR-1296-5p hsa-miR-16-1-3p hsa-miR-206 hsa-miR-450a-2-3p hsa-miR-6842-3p hsa-miR-124-5p hsa-miR-6812-5p hsa-miR-203a-3p hsa-miR-630 hsa-miR-17-5p hsa-miR-622 hsa-miR-128-3p hsa-miR-493-5p hsa-miR-548g-3p hsa-miR-653-5p hsa-miR-6867-5p hsa-miR-4502
hsa-miR-4469 hsa-miR-8082 hsa-miR-6511b-3p hsa-miR-6858-5p hsa-miR-31-5p hsa-miR-486-3p hsa-miR-7-5p hsa-miR-942-5p hsa-miR-6885-3p hsa-miR-4300 hsa-miR-30c-5p hsa-miR-1266-3p hsa-miR-375-3p hsa-miR-1207-5p hsa-miR-4635 hsa-miR-212-3p hsa-miR-6819-5p hsa-miR-3690 hsa-miR-5100 hsa-miR-4645-3p hsa-miR-4531 hsa-miR-640 hsa-miR-548aw hsa-miR-448 hsa-miR-30e-5p
hsa-miR-150-5p hsa-miR-128-2-5p hsa-miR-185-5p hsa-miR-6859-3p hsa-miR-365a-5p hsa-miR-6883-3p hsa-miR-7848-3p hsa-miR-1324 hsa-miR-4284 hsa-miR-215-5p hsa-miR-3616-5p hsa-miR-1277-5p hsa-miR-422a hsa-miR-6734-3p hsa-miR-4698 hsa-miR-454-3p hsa-miR-3714 hsa-miR-200a-3p hsa-miR-3924 hsa-miR-3185 hsa-miR-6511a-3p hsa-miR-203b-3p hsa-miR-1470 hsa-miR-137-3p hsa-miR-216a-5p
hsa-miR-4677-3p hsa-miR-106a-3p hsa-miR-483-5p hsa-miR-579-3p hsa-miR-147a hsa-miR-6826-3p hsa-miR-370-3p hsa-miR-337-3p hsa-miR-335-5p hsa-miR-933 hsa-miR-4260 hsa-let-7a-3p hsa-miR-196a-5p hsa-miR-6870-3p hsa-miR-6798-3p hsa-miR-8076 hsa-miR-212-5p hsa-miR-3134 hsa-miR-3934-5p hsa-miR-4511 hsa-miR-3679-3p hsa-miR-605-5p hsa-miR-5009-3p hsa-miR-608 hsa-miR-486-5p
hsa-miR-193a-3p hsa-miR-6871-3p hsa-miR-22-5p hsa-miR-429 hsa-miR-142-3p hsa-miR-519a-3p hsa-miR-6818-3p hsa-miR-4666a-5p hsa-miR-30b-5p hsa-miR-106b-5p hsa-miR-23a-3p hsa-miR-4455 hsa-miR-1260a hsa-miR-6734-5p hsa-miR-140-5p hsa-miR-548av-3p hsa-miR-4789-3p hsa-miR-362-3p hsa-miR-6765-3p hsa-miR-216b-5p hsa-miR-3161 hsa-miR-4748 hsa-miR-497-3p hsa-miR-323a-3p hsa-miR-6789-3p
hsa-miR-6738-5p hsa-miR-6859-5p hsa-miR-320a-3p hsa-miR-4673 hsa-miR-3613-5p hsa-miR-129-5p hsa-miR-138-2-3p hsa-miR-627-3p hsa-miR-190a-3p hsa-miR-6895-3p hsa-miR-4441 hsa-miR-3150a-3p hsa-miR-425-5p hsa-miR-644a hsa-miR-6782-3p hsa-miR-155-3p hsa-miR-4789-5p hsa-miR-4436a hsa-miR-3529-3p hsa-miR-193b-3p hsa-miR-502-3p hsa-miR-6866-5p hsa-miR-186-5p hsa-let-7c-5p hsa-miR-497-5p
hsa-miR-410-5p hsa-let-7b-5p hsa-miR-505-3p hsa-miR-3611 hsa-miR-135b-5p hsa-miR-7704 hsa-miR-200a-5p hsa-miR-887-3p hsa-miR-192-5p hsa-miR-3622b-3p hsa-miR-4783-5p hsa-miR-6781-5p hsa-miR-151a-3p hsa-miR-8485 hsa-miR-33b-5p hsa-miR-18a-3p hsa-miR-764 hsa-miR-3928-3p hsa-miR-4750-3p hsa-miR-4295 hsa-miR-139-5p hsa-miR-4797-5p hsa-miR-1253 hsa-miR-196a-3p hsa-miR-29c-3p
hsa-miR-4538 hsa-miR-5696 hsa-miR-7106-5p hsa-miR-6744-3p hsa-miR-4645-5p hsa-miR-339-3p hsa-miR-591 hsa-miR-4668-5p hsa-miR-6736-3p hsa-miR-377-3p hsa-miR-576-5p hsa-miR-4775 hsa-miR-450a-5p hsa-miR-633 hsa-miR-4739 hsa-miR-29b-1-5p hsa-miR-503-5p hsa-miR-1290 hsa-miR-92b-3p hsa-miR-21-3p hsa-miR-423-5p hsa-miR-181b-5p hsa-miR-21-5p hsa-miR-141-5p hsa-miR-4453
hsa-miR-6770-5p hsa-miR-548x-5p hsa-miR-125a-5p hsa-miR-4496 hsa-miR-27a-3p hsa-miR-874-3p hsa-miR-6832-3p hsa-miR-7158-3p hsa-miR-342-5p hsa-miR-503-3p hsa-miR-4446-5p hsa-miR-626 hsa-miR-10a-5p
